# regulation of postsynaptic membrane neurotransmitter receptor levels

Organism: Drosophila melanogaster
Source: Gene Ontology annotations
Aspect: biological process
Evidence codes: IBA biological aspect of ancestor

Any process that regulates the the local concentration of neurotransmitter receptor at the postsynaptic membrane.

Genes annotated directly (1):
- dlg1 (discs large 1): involved in, IBA

Further genes annotated to more specific terms (2):
scrib, Grip

Identifier: GO:0099072
Parent terms: is a regulation of biological quality
Child terms with annotated genes: neurotransmitter receptor transport to postsynaptic membrane (2)
